GO term: tryptophanase activity
Species: Escherichia coli K-12
Database: Gene Ontology annotations
Description: Catalysis of the reaction: L-tryptophan + H2O = indole + NH4 + pyruvate.
Identifier: GO:0009034
Parent terms: is a carbon-carbon lyase activity
Aspect: molecular function
Evidence codes: IDA direct assay; IEA electronic annotation; IMP mutant phenotype

Genes annotated directly (1):
- tnaA (tryptophanase): enables, IDA PMID:14017164; IMP PMID:14255697; IDA PMID:4573978; IEA
